Immature Conventional Dendritic cell - Bone Marrow
Homo sapiens, Enrichr library HuBMAP ASCTplusB augmented 2022

Set type: marker genes of a cell type
Resource: https://hubmapconsortium.github.io/ccf-asct-reporter/

Genes (103):
PDE1B CCDC17 PAX5 IL9RP3 RASGRP4 GHRL LRRC25 COL6A3 RAB11FIP4 CD6 DNAJB13 IQCN PLEKHM1P1 PDE3B ITK CD72 NBEAL2 PSTPIP1 CLDN11 CCDC88B FCRL1 EMP2 RP11-188C12.2 ZNF831 RAB12
TSSK4 RP5-966M1.6 WDFY4 ITGAX IL9R HCK ITGAM SNX29P2 LCK ZC3H12D BMF NFKBID NONOP2 BACH2 CASZ1 ENAH PIK3C2B MYBPC3 SIGLEC6 RUBCNL UCP3 MS4A1 RNF43 SIGLEC10 TNFRSF13C
CD19 CCDC141 TTC21A CD93 GREM1 GPR18 GAS7 SFMBT2 IPCEF1 NOD2 CTSH GPR132 AXL BLK LILRA2 CD22 ICOSLG FRAT1 TREML2 TCL1A LPIN3 GRAP2 LPAR5 MYO10 KIF21B
CCBE1 FGR TRPM2 RASGRP1 CAPN3 APOBR NCF2 ITIH4 CDH23 IL10RA NEIL1 ABI3 NIBAN3 WDR97 GPR65 BICDL1 STAC3 SLAMF6 DTX4 GVINP1 CLEC17A PIK3R5 LILRB1 DSEL RP13-104F24.1
ZAP70 TSPAN33 ALOX5
